microRNA: hsa-miR-379-5p
Species: Homo sapiens
Database: ENCORI (starBase), predicted sites supported by Argonaute CLIP-seq

Targets (1017):
IGSF3 PKD2 UBA1 IL6ST DDI2 ADAM15 ASB6 TRIM41 FNBP1L MACF1 CD44 USP34 RUFY3 ANKIB1 BRCA1 PLEKHG6 FST JPH1 ZNF10 ESPL1 CDKN3 GLUL E2F7 MAPK11 CDH1
ATP6V1B2 ZBTB34 XIAP SREK1IP1 PARP1 MYO10 LMO4 SGPP1 SLC19A2 GNPTAB ARHGAP18 GALNT17 CBX5 CDC37 UNC13B AMMECR1L SRSF11 DCAF4 SELENON PDPR PGAP3 SLC25A36 TMED5 RBM14 ALDH18A1
CSTF1 MEN1 PHF13 AREL1 FXR1 ITGA2 SFXN3 SLC5A6 C3orf38 DDX18 ZFYVE26 SLC25A4 FIGN LRRC10 ZNF862 SRSF1 UGCG SNX16 GORASP1 GATM RNMT SH3PXD2B HCFC1 MGRN1 MDFI
PFDN2 LPCAT1 ERI3 YWHAB NR1D2 KREMEN1 RDH10 CYB561D1 ZBTB26 MOB1B GLB1 RPRD2 ZBTB24 SPATA2 TMEM129 ATPAF1 MATCAP1 LAMTOR1 RBM38 SPRYD4 ADIPOR1 CLCN6 ELOA B4GALT1 ABCC1
TMEM245 SH3GLB1 MED13 RHOJ BCL2L1 OAF PIP4K2A CAPRIN2 THSD8 ARCN1 HBEGF PRELID1 PDGFB CHUK CDK19 ADAM9 BBS10 TMED10 TMEM121B TK2 MIB1 LMNB2 PLEC HERC4 FZD4
CDK12 PCGF3 RNF20 PRKAB2 PEG10 HAS2 OPA3 SLC25A40 CLPB NRF1 PRPF40A ERGIC1 PSMB5 FAM168B ALCAM C8orf58 AJUBA CPA4 AZIN1 ZBTB3 PPP4R1 TM9SF4 AKAP13 NRAS VGLL4
BZW2 MN1 OTUD6B SNRNP48 EMC1 USP31 CCND1 SCAF11 SAXO6 DCAF7 RAPGEF2 LYSMD2 KIF5B MCCC2 TNFSF9 DCP1A CADM2 AHCYL2 CASP3 STK40 BACH1 CTBP1 LPP EHF SLC16A1
FBXO44 TIMP3 TRIM13 SIN3A TUBG1 AVPI1 MGST1 CACFD1 NHLRC2 FZD7 LPGAT1 PIP5K1A MAP3K1 CAP1 SAR1A ZBTB33 STAM2 XRN1 CSNK2A1 H3-3B RHEB PURB PHACTR2 TPRG1L ATP1A1
ATP2A2 CUL5 SLC18B1 ZBED6 NLK ZFHX4 UFL1 CLSTN1 CYP1B1 FARSA FMNL3 TRIM11 SRD5A1 SNTB2 PLAGL2 TEAD2 BPNT2 TMED7 FAM219B NMT1 SNAPIN TRAF7 HOXD1 SATB2 GOLGA3
CADM4 ACTL6A KMT2A ATP10D ZNF493 GFM1 TNFSF10 CAND1 CC2D1B LRRC57 GIT2 HDLBP MAP2K7 ZDHHC16 GLIPR1 FURIN TBC1D15 MEIS3 DNAAF9 MAP4K5 AAK1 MIER1 MAP3K21 TAF4 SREBF2
CHP1 PRKCI PCGF5 MTERF1 GXYLT1 BCL2L2-PABPN1 NCAPH2 COPS7B NRSN1 MALT1 GDF6 EI24 TMEM33 MYO5A SLC25A44 SMAD5 RIT1 NEIL2 IQCB1 SOWAHA CAPZA2 ACTR1B INSIG1 PEX11B ACTC1
SYNPO2L ZNF202 GLIS2 RAD18 ARPP19 RAB30 CD59 TOMM6 PRTG UBE2Q1 FGD6 PLEKHA2 DORIP1 RBM23 TARBP2 PANK3 DDX6 SPIRE1 ZBTB6 PDRG1 CCNYL1 PPT1 GFAP UBC MEAF6
APLP2 AFF4 UBE2G1 ATF6 COMMD2 PRKCA MRPL19 CRAMP1 AP001931.2 LDB3 NAA60 SERTAD2 RASGRP1 PGM2L1 ZBTB5 PI4KB LASP1 PHF8 CUL3 DICER1 SMARCA1 DMD IPO9 UBXN2B AURKB
FBXO32 MED1 APBB2 MAP3K9 ZNF503 COX15 ZDHHC7 RARB RGMB DPP3 TRIO RAPGEF5 PRKACB BTBD9 MAP1LC3A TMEM165 IFNAR2 BCL3 TFPI2 TSPAN14 ZCCHC2 CHST14 PPP1R15B ADM2 KPNA1
ZNF652 GEMIN7 GNA11 ARIH2 CCDC126 MTCH1 PABPN1 MAP4K4 MPRIP SCARB2 CBX2 ZC3H11A SLC23A2 FOXP2 UBE2A NHSL3 CDC7 STARD4 EPG5 GPD2 SCN2A ITGB8 XYLB CEMIP2 TMEM65
POFUT3 HDAC2 DLST PDIA6 SEC24B NHLRC3 ADAMTS9 FAM222B MLEC TSC22D2 RAC2 EOGT MAPK6 WDR82 SLC12A7 FIGNL2 JMY SETD7 PPP1R2 IGF2BP1 PGS1 ACVR2B DYRK1A CSTB SLAMF6
C19orf47 CDC6 CEMIP G0S2 MSN C3orf52 SLC3A2 ZXDB PEAK1 CDCA8 NFAT5 CBL IFNAR1 C2CD2 ZSCAN12 AL365205.1 YLPM1 MTMR2 AC022400.5 CARM1 SLC1A2 RBM12B STX3 FAS SMUG1
ZRANB2 KATNAL1 VKORC1 TMEM135 IGDCC3 FLI1 CLDN12 AKR1B1 BCL2L2 ESRP2 RAB11FIP1 NDUFA2 TBC1D12 TDRKH RLIG1 PTCD3 RHOF CLIC5 PREX1 GPX3 CDS2 EMP1 GRK3 BIN3 U2SURP
ANKFY1 ZC3HAV1 ZNF207 LIPH RIF1 DNMT1 HIC2 ROCK1 PDE12 ATP6V1C1 HSPA5 GPATCH2L MDM4 AP3M2 RNF41 VAMP3 ZNF875 FAM217B B4GALT3 SESN3 ABHD2 PNP MOSPD2 STARD7 USP44
SERPINB9 FZD3 PSRC1 PREB PHLDA1 GANAB ZCCHC14 CEP350 NME6 TRUB1 TENM1 CTSL SVEP1 TNRC6B SVIL ABHD14B DDX52 ZNF211 CYSTM1 CLDN1 POFUT1 LRRC58 JCAD E2F5 PPP1R8
SETD5 RNF220 ANGEL1 TIMM17B NXPE3 EHD4 RAB40C FKBP5 EIF2B2 NONO TMEM38B CSRP2 BORCS6 MAP1B CNOT8 USP3 TULP4 DCAF10 CYP2U1 MYDGF NDUFAF3 GPR107 EDN1 SLC35B4 ATP2B3
AC068831.6 SLC38A4 ADAMTS1 BEX4 KDM2A OLA1 PRUNE1 SMIM3 COIL IGFBP5 CTPS2 ADAR CHGB LUC7L3 DIAPH2 GGA2 PFN2 CEP15 ISCA1 CTTN CHIC1 SRCAP ZBTB16 IPO5 PHACTR4
AKIRIN1 RAI14 PTBP1 ATP2B4 NCEH1 ENAH CNP STRN SUCLG2 PNMA2 LIMD2 GPAT3 PTBP3 SMARCAD1 RBM47 NQO1 RBM8A PACS1 CLK2 ARMCX1 TRAM2 INSR SMURF1 PPARA TANC2
PTAR1 MBNL1 TOMM20 APPL2 SON HOXA9 PDE3A RMDN3 PAN2 TBC1D20 GALNT2 TBC1D13 ITCH IFNLR1 STRN4 SETX TGFB1I1 FNDC3A TUBGCP4 SDC4 CXCL10 CARNMT1 MME CTNND1 LYSMD3
ANP32B HOXB7 ALG8 COL1A2 C19orf12 PPDPF ERP29 OST4 SRSF8 MED10 USP42 CHMP1B CLP1 LRRC20 PLXND1 POLL WBP2 RMI2 TP53INP2 MFSD8 YWHAG CDKN1A ZNF185 UBR1 STAG1
ZNF28 MPDZ CDIPT DDAH1 ERCC6 TWF2 DPYSL2 IREB2 CALCOCO2 ZSWIM1 AGTRAP RHOA TRIP10 STIMATE SLC41A1 FERRY3 CSDE1 SLC7A1 CLIC4 ZCCHC3 CALB2 RIMOC1 HELZ TSKU EPHB4
PLSCR4 ADRB2 FEM1A MYBL1 SMAD6 WDFY3 SH3TC1 TSTD2 ABCC10 KCNC4 UTRN TRIM71 CDC34 MRPL42 ANXA11 PHB1 UBN2 ABCC2 SRSF9 EIF4B PATL1 TTC3 SORBS3 N4BP2 ARAF
KCNC1 NUFIP2 LRBA POM121C VEZT CHID1 DCP2 MAFG PLPPR4 USP38 COA1 MTUS1 ADRB3 HIF1AN TEAD1 RANBP10 HIPK1 SERF2 SP1 NCOA5 RARG NUAK2 USP53 PDP2 LAMP2
ARL4D TNKS TXNRD1 TPD52 EIF1AX TMEM234 GINS1 UBE2D2 ZNF512B FKBP15 UBL3 ULK2 STX6 CKAP5 LIN28B UHMK1 B4GALT5 MARCKS CCDC25 TACC1 UNC119B AP3M1 KLHL8 AGT NIPA1
MECP2 HYCC2 PRDM2 EDEM3 SLC30A1 CHST10 BLCAP SRL RP2 PTPN12 HSPA4 PLEKHM1 DNAJC30 DENND4B BZW1 PMEPA1 KIF11 E2F2 DNAJC9 POLR2M SEC24D BTG2 SLC38A2 PTPRN TMEM138
MSH6 NSD1 WIPF1 PRKAG2 RHBDD2 TMBIM6 E2F6 CCNT2 TEAD4 CHD9 LRP10 PGRMC1 MRTFB FAM199X ZNF275 PPM1H CELSR3 TSPYL2 APBB3 PKP4 FOXK2 SLC5A3 MMS22L XRCC5 DSG2
NDST1 POLR3A NCOA3 AFDN KLF9 TPM3 TMEM201 HSD3B7 OSBPL8 KCTD10 GGA3 CUL4B GNG5 SPRYD7 ARPC2 C5orf24 NKIRAS1 ZNF670 RGS16 MCC SPRY4 ITGAV COL4A1 BAK1 THEM6
EDC3 CALCRL RFX6 SCAMP1 RAB22A CCL7 LRPAP1 CPEB3 SREBF1 LRRC8C RPP14 DFFA MAP3K2 EDA2R GJA1 DNM3 ATMIN CSNK1E ATRX VDAC3 PLEKHH1 OSBPL1A HOXA1 KBTBD8 SLC7A11
NR4A1 TBC1D4 ITPRID2 GALNT5 IGF1R BRF2 GAB1 LNPEP PRRG1 RHOT2 TP53 NKX3-2 SOWAHC TCF7L2 SPTSSB SNX1 ZBTB38 PRSS22 SMC1A AGPAT4 SEPTIN4 TOB2 PPP2R1B SEPTIN2 GNL3L
TGM2 DIXDC1 PLEKHB1 OLR1 GABRA3 HOXA7 HMGA2 NR4A2 ABT1 RNASEH2A AC135050.2 TEAD3 EIF4G2 ARHGEF17 PEA15 GLMN UTP25 YES1 TMEM168 CCDC71L RAB11FIP4 BTBD7 THY1 DNAJB9 BTN2A1
DSTN TBKBP1 ESYT2 SCD CBFA2T3 ST13 ETNK1 PSME3 ELMOD2 SMAD4 RNF122 ZNF710 ZNF587 SLC71A2 CCNB1 RNF38 PHF12 REPIN1 DPY19L4 ABI1 SPIN1 HAND1 TNFAIP1 PCLAF ENTPD7
CDH5 RAP1GDS1 DCUN1D4 ZMYND19 CDK6 G3BP2 TMPO CLASP1 PITPNM3 HTD2 PFKL BAZ2B EPS15 FBXO22 ARHGAP29 MIEF1 CRIM1 MED31 NAP1L1 ZNF697 TMPPE ALG3 NDST2 SDE2 VEGFA
UBXN7 PLD3 RAMAC CYB5B C4orf46 MDM2 ADRB1 PHF19 SLC16A10 CHCHD10 INTS6L RTL6 IER5 BEGAIN YOD1 KPNA6 WASL MRPL18 COL4A2 SAYSD1 BTBD3 NDUFA1 GTPBP2 EFHD2 STXBP5
INTS6 SNX27 XPO7 DYNC1LI2 TCF4 CRY2 SPDL1 YIPF5 CNOT7 OPTN ZNF585A PTPN14 LIFR NRARP ZNF689 SAMD12 NUP98 ZNF580 AQP3 TRIM4 OLFM3 SYNJ2BP ARID3B AC018362.3 PRC1
SELENOI DUSP16 AURKA ZNRF3 LCLAT1 ADAMTS5 TIMM23 PDPK1 RPP25L SLC49A4 GOLIM4 TXLNG PRSS23 JAK1 METTL17 PRPF38B DNAJC24 SYNPO AL031708.1 DHTKD1 GJC1 LNPK CEP55 RBM15B GOLGA5
APH1A CXCL1 CYP20A1 TRAPPC10 H2AZ2 AHCTF1 FSTL1 SH2B3 HSPB7 TGFBR1 ILF3 PRKAA1 PLXNA2 IL10RB TTL SLC20A1 IQGAP1
